# Mesenchymal stem cell, Oral mucosa

Organism: Homo sapiens
Source: CellMarker 2.0
Tissue: Oral mucosa
Condition: normal

Marker genes (4):
- ENG (endoglin): experiment (PMID 25212102, 26617710)
- STRO-1: experiment (PMID 25212102, 26617710)
- THY1 (Thy-1 cell surface antigen): reported as CD90; experiment (PMID 25212102, 26617710)
- CD34 (CD34 molecule): experiment (PMID 26617710)

Cell Ontology: CL:0000134
Papers: Interferon-gamma regulates the function of mesenchymal stem cells from oral lichen planus via indoleamine 2,3-dioxygenase activity. Journal of oral pathology & medicine : official publication of the International 2014 (PMID 25212102) | Impairment of mesenchymal stem cells derived from oral leukoplakia. International journal of clinical and experimental pathology 2015 (PMID 26617710)
